Set: Spleen-platelet
Species: Homo sapiens
Database: Enrichr library Tabula Sapiens
Set type: marker genes of a cell type
Resource: https://tabula-sapiens-portal.ds.czbiohub.org/

Genes (100):
- S100A4 (S100 calcium binding protein A4)
- MT-ATP6 (mitochondrially encoded ATP synthase 6)
- TAGLN2 (transgelin 2)
- GAPDH (glyceraldehyde-3-phosphate dehydrogenase)
- HLA-E (major histocompatibility complex, class I, E)
- RPS19 (ribosomal protein S19)
- RPS15A (ribosomal protein S15a)
- RPLP2 (ribosomal protein lateral stalk subunit P2)
- MT-ND1 (mitochondrially encoded NADH dehydrogenase 1)
- RPS13 (ribosomal protein S13)
- RPS18 (ribosomal protein S18)
- RPL35A (ribosomal protein L35a)
- TPT1 (tumor protein, translationally-controlled 1)
- NFKBIA (NFKB inhibitor alpha)
- TLN1 (talin 1)
- SRGN (serglycin)
- RPL19 (ribosomal protein L19)
- RPL37A (ribosomal protein L37a)
- RPS6 (ribosomal protein S6)
- RPL30 (ribosomal protein L30)
- RPS16 (ribosomal protein S16)
- VCL (vinculin)
- S100A6 (S100 calcium binding protein A6)
- RPS14 (ribosomal protein S14)
- RPS27 (ribosomal protein S27)
- MT-CO3 (mitochondrially encoded cytochrome c oxidase III)
- RPL29 (ribosomal protein L29)
- H3-3A (H3.3 histone A)
- RPS27A (ribosomal protein S27a)
- RPS3 (ribosomal protein S3)
- H2AC6 (H2A clustered histone 6)
- PPBP (pro-platelet basic protein)
- RAP1B (RAP1B, member of RAS oncogene family)
- TMSB10 (thymosin beta 10)
- ITM2B (integral membrane protein 2B)
- RPS9 (ribosomal protein S9)
- CAVIN2 (caveolae associated protein 2)
- RPS21 (ribosomal protein S21)
- SERF2 (small EDRK-rich factor 2)
- S100A9 (S100 calcium binding protein A9)
- RPL32 (ribosomal protein L32)
- YWHAH (tyrosine 3-monooxygenase/tryptophan 5-monooxygenase activation protein eta)
- TMSB4X (thymosin beta 4 X-linked)
- RPL12 (ribosomal protein L12)
- TUBA4A (tubulin alpha 4a)
- PRKAR2B (protein kinase cAMP-dependent type II regulatory subunit beta)
- RPL3 (ribosomal protein L3)
- RPS24 (ribosomal protein S24)
- PF4 (platelet factor 4)
- PFN1 (profilin 1)
- OAZ1 (ornithine decarboxylase antizyme 1)
- FAU (FAU ubiquitin like and ribosomal protein S30 fusion)
- FTL (ferritin light chain)
- RPL37 (ribosomal protein L37)
- RPL18A (ribosomal protein L18a)
- EEF1A1 (eukaryotic translation elongation factor 1 alpha 1)
- MT-ND3 (mitochondrially encoded NADH dehydrogenase 3)
- RPL36 (ribosomal protein L36)
- RPLP1 (ribosomal protein lateral stalk subunit P1)
- MT-ND4 (mitochondrially encoded NADH dehydrogenase 4)
- MT-ND2 (mitochondrially encoded NADH dehydrogenase 2)
- RPS3A (ribosomal protein S3A)
- RPLP0 (ribosomal protein lateral stalk subunit P0)
- GPX1 (glutathione peroxidase 1)
- TSC22D1 (TSC22 domain family member 1)
- EIF1 (eukaryotic translation initiation factor 1)
- RPL28 (ribosomal protein L28)
- RPS15 (ribosomal protein S15)
- RPL7A (ribosomal protein L7a)
- ACTG1 (actin gamma 1)
- MYL6 (myosin light chain 6)
- TPM4 (tropomyosin 4)
- RPL6 (ribosomal protein L6)
- RPL18 (ribosomal protein L18)
- RPS23 (ribosomal protein S23)
- FTH1 (ferritin heavy chain 1)
- NRGN (neurogranin)
- SH3BGRL3 (SH3 domain binding glutamate rich protein like 3)
- LIMS1 (LIM zinc finger domain containing 1)
- B2M (beta-2-microglobulin)
- RPL39 (ribosomal protein L39)
- RPL15 (ribosomal protein L15)
- RPL11 (ribosomal protein L11)
- RPS28 (ribosomal protein S28)
- RGS18 (regulator of G protein signaling 18)
- HLA-B (major histocompatibility complex, class I, B)
- RPL34 (ribosomal protein L34)
- RPS7 (ribosomal protein S7)
- RPS4X (ribosomal protein S4 X-linked)
- MT-CO1 (mitochondrially encoded cytochrome c oxidase I)
- MYL12A (myosin light chain 12A)
- RPS8 (ribosomal protein S8)
- PTMA (prothymosin alpha)
- MT-CYB (mitochondrially encoded cytochrome b)
- MT-CO2 (mitochondrially encoded cytochrome c oxidase II)
- GNG11 (G protein subunit gamma 11)
- RPS2 (ribosomal protein S2)
- RPS29 (ribosomal protein S29)
- S100A8 (S100 calcium binding protein A8)
- RPL41 (ribosomal protein L41)
